Organism: Mus musculus (genes given as human orthologs)
Source: Harmonizome dataset Allen Brain Atlas Adult Mouse Brain Tissue Gene Expression Profiles
Set type: tissue
Association: gene-tissue associations by differential expression of gene across tissues
Measurement: gene expression by in situ hybridization

High expression (585):
MON1B COL4A2 UCN TTC39B SLC35F3 CHPF2 GFRA1 BICD1 RIT2 PDCD2 RB1CC1 CHDH ASCC1 CCNE1 GHSR POSTN MROH6 POPDC1 TARDBP TMEM126A SLC13A2 ZNF652 TSPAN12 BNIPL PSMB1
XRCC3 PPRC1 LRRC24 SERINC1 MAP2K3 MCRIP1 WWP2 PPTC7 CRYBA2 DUS2 GALC LAMTOR3 ASPSCR1 SS18 SLC39A7 FAM3C SCOC PAWR ORAI1 NCAPH2 PCDH11X PPP1R3F BAP1 RPS17 CASTOR2
TMX3 AP2A1 SPIN4 LHX4 ACP6 XCR1 NAP1L3 AP3M1 IDH3G GRINA VAPB UBAP2 PPARGC1B ATG5 CERT1 KIF3A KLF11 BBS4 SCG5 SLC4A3 UBQLN4 SPINDOC ZFP2 HSPE1 SNX6
SUPV3L1 KCNK9 SNRPN RTN3 DNTTIP1 TSTD1 RAB11A APEH EXOC1 FAM8A1 HEXD ITSN2 DMP1 CLSTN3 ACLY RBPJ LSR AP3B2 PADI4 CPSF1 PATL2 CD36 CD72 OSBPL9 VPS18
TREM1 RETREG2 PACRG SLC35E3 STAU2 MLLT11 GMNC PDCL3 STC2 TRMT112 HK1 LONP1 TBCE EN1 DGKQ SLC17A8 ZNF665 SLC6A4 GEM PROX2 PTBP2 HSPA9 DECR2 VPS33B NPLOC4
FREY1 CDR2L LRRC43 PFKFB1 ZBTB2 SETX NDC80 SOCS3 SNAPC1 MTPAP RCAN3 PPP1R3D AASDHPPT GATAD1 CACYBP SCRIB RBM41 SLC9A7 PDE3A TLE2 MRPL11 AKAP8 ZNF385A USF3 AGO2
ACTL6A MAP4K2 ATRAID COQ6 GRK2 KDM4C ANKRD24 ZNF274 HSPA4L MXD1 AKR1B1 CKLF SLC9B2 IQCJ MORF4L2 APOO SCGB3A2 HDAC3 UQCRC1 MED21 GNS CACNG1 CLTC ERH ATF5
ZMAT3 RECQL5 RUNX2 AICDA TMEM126B ZIC3 CCDC78 NEK9 POLL MAP6 EOGT CTHRC1 GREM2 ITFG1 SH2D7 ATXN2 ADAM2 POC1B EPAS1 PPT2 PMVK SLC37A4 ANKRD55 ZCCHC17 NTN3
PDCD6IP TMEM106A SEMA3D OGDHL LIMK1 SARS1 PCDHAC1 PLEKHG4 MRPL54 RPAP1 NDUFC1 MRPL35 TMEM179 FXR1 TBCD NOP58 SLX4IP GOT1 TAB1 MTR SEMA6C PEG3 FAM120B PPL CSNK1G3
PCBP4 ASCL1 CCDC66 CORIN HELT LRRCC1 TMEM260 ZNF410 MAGEE1 MINAR2 TPP2 PSME1 SNX5 ASNSD1 PDCD6 NUP214 KRT12 CD164L2 UQCR10 CHUK ASL TRMT2B FH EPHB4 PSMA5
ARHGEF6 MRPL57 ARL2BP URM1 DOHH ADAMTS10 IFT88 MRPL21 NOP10 CNTRL PPP1R10 RTF1 SMG6 ZW10 INTS2 MANBA PAK1IP1 C17orf67 C18orf54 CIC NCBP2 FOXA2 ZFP3 NSUN3 UBA2
ANO4 ZNHIT2 SET LRRC38 PRKN MEI1 SLC5A7 SLC2A8 BPNT1 MYOM3 DRG2 HES2 GSPT2 PARP4 GLB1 AGTPBP1 CCDC71L ABHD17A TANGO6 NIPSNAP2 EYA1 RBSN CCDC184 CCER1 ZNF454
TMEM40 VPS36 TPT1 PPM1A RHBG ANKLE2 SDF2 MAP1B TMEM33 CCAR2 BRF2 COX4I1 JKAMP MAP1S BICD2 NDUFAF5 SPRED2 GPX5 COLGALT1 CUBN HYCC2 EDEM2 AMTN PGRMC2 TRPA1
PFKFB2 ZBTB7B PBLD SUMO1 SLC25A53 EEF1A1 ULBP1 ADAMTS3 ICMT GPKOW FAU SPG11 ARHGDIG RRAGB VPS26A DNM1L LETM1 LONP2 C1QL2 RLIM HTT ZBBX IAH1 GPR174 EXOSC10
N4BP3 SLC45A1 LIPH VPS29 CTTN NDUFC2 TARBP2 CDK10 CDH22 GLB1L ATG9B PMEPA1 ANKS1A JAK1 SPOPL EDIL3 KRTDAP COMMD2 PTCHD1 RAB9A MAPT NOS3 SLC18A2 PALM2AKAP2 IL1RN
ZUP1 TSPAN6 KCNK7 HPN SRSF10 CD46 USE1 PPP1R16A ATP5F1C GMPS SYNC CD99L2 PMM1 SLC25A11 STX3 CDHR4 UBE2G1 CHODL PDE7A YARS2 CHCHD7 AMN1 SNRPD2 SH2D3C ORC2
ZNF426 MIS18BP1 ROPN1L COX7A2L ZMYM2 PRSS56 SIRT4 HTR1A IZUMO1R VPS4B SFN HDAC6 PAK3 NDUFB7 PKP4 RET ECEL1 TRAPPC11 SUSD2 AGO1 DDX49 LOC728392 AP2M1 SNX3 LARP4
NSMAF PLOD1 CREBRF TFE3 HCAR2 WDR54 ARFGEF1 EIF3I FSAF1 ZSWIM8 PIM2 HCRTR1 SPPL2C SLC35A4 WDR74 LGALS3BP FERMT2 THADA TUBD1 RUFY2 POLR1C TMX2 SLC71A1 TMEM192 USP48
RPS24 TAAR5 GOT2 LTBP3 SLCO6A1 TMEM39A FBXO42 HYOU1 SLC2A4 PCNP CBFB UFD1 ELOVL6 TUBGCP3 CCDC32 UGDH ACBD4 EXOC3 SOX15 DAP3 IDH3B PBDC1 CABYR SLC22A23 VMO1
CGREF1 AMPD3 CBFA2T2 METTL4 UBAP1 LRFN2 PCID2 SOX21 CREB3 ATOSB FITM2 ZDHHC20 MINPP1 CYP51A1 MECR CTBS GPR107 LRRC8B CCDC120 VWA5B1 KIF2A TPH2 MVK FLT3LG LEFTY2
DTNA PPP2R1A GRSF1 STARD10 SLC35F2 TRAP1 ERCC6L2 CLASP2 DNAJA3 TMX1 FLNB KDM2A GLRX CDADC1 FAM193A ANTKMT GMPPA TNS1 CDHR2 GABRA1 AP3S2 TRIM56 CLNK FANCI FOXF2
PSMA6 FCGR1A PRSS21 TSC22D2 ETFB NAA80 CFAP141 SYNDIG1 PNLIPRP2 IL4I1 CNIH3 GPALPP1 C2CD2 LGALS1 FAM111A DENND1B COL4A6 CRAT ARHGAP12 ENY2 NIF3L1 RUFY1 NFE2L1 CLPP LYRM1
LDHD COPS6 CLCN5 ELAVL3 BEGAIN TXN RAB39B IER3IP1 AKR7A2 ASB13 WDFY4 RFX7 ZNF266 OR6K2 BCAT1 EXOC5 NDUFB9 TMEM185A LRCH2 AP3B1 DENND4B RIMKLB UROS FIGN KDELR2
FAM184A ATPSCKMT FLII AKNAD1 ESRRB USP31 MCAM NRG3 TUFM SEPTIN2

Low expression (572):
STARD8, IL24, HYCC1, PRKD3, RAPGEF3, SLC3A2, ATXN1, MARK2, LLPH, PARD3B, SAMD8, TBR1, NPPC, LARP4B, FAM162B, XKR7, GGH, RADX, SLC25A45, MTX1, TGM1, ZCCHC3, ESCO2, SASH1, SP6,
TAC1, GLRX2, ATP6V0D2, CCDC12, SNX7, INF2, SMPX, PODN, ROR2, NUDT9, QRFP, CYP1B1, GPATCH8, CLIP1, ITPRIPL1, B4GALT2, ITGA5, MFAP4, KLHL28, DZIP1L, ING4, TLR6, RPUSD4, SLK, SMARCAD1,
SERPINA10, GPR88, KIF3B, UMOD, PRX, LOC100129520, CYP4A22, CLEC6A, CETN2, SLC25A30, WWC1, KIF17, TRPM8, WDR41, CDC23, SDR42E1, ECM2, LCN8, IL17RD, TEX55, GLI2, ITK, TNFSF15, PWWP2B, PTGR1,
H2AZ2, CALML4, MRTFB, RBM28, IFT57, ADGRG7, SELENBP1, PROKR2, LCN12, MPZL2, NANS, OR13J1, ACSS3, CD28, CERS6, SLC4A11, UBA7, CDKL3, FTSJ1, TMEM37, ZCCHC8, ERRFI1, PCDHB15, C3, GCAT,
ADAMTS13, CFAP52, TNFRSF1A, C8orf74, DNAH8, MMP23B, FAF1, CCHCR1, GAPDHS, RNF133, TIAM2, THAP11, RSPH6A, NASP, CELF5, FITM1, LCP2, PEX11G, HOXB9, SMIM19, SOST, RBM20, CIZ1, NEUROD2, U2SURP,
TERT, XRCC2, LARP7, S100A5, KLF10, HTR7, SYCP2, ISM1, METTL22, TIPE2, PBX1, SMCR8, CFAP126, SOX30, SMARCE1, TEX12, CCDC182, PTK2B, C5orf47, FAP, LY86, ATL2, DIRAS2, MYOC, ISX,
ETV1, CD7, F11R, THBS1, ELOVL4, ANKRD40, HOXD4, USP1, BRS3, ATP23, RAP2B, LAMC3, SHB, CREB3L4, VEGFC, SEC14L3, CCDC9B, MFAP1, POLR1F, ACOT9, PLAG1, BCL9L, KRT39, SATB2, TAS2R39,
LIAT1, CITED2, GPR15, TMEM150B, SERINC2, DNASE2B, ORC1, SELENOS, SMO, PI15, HLF, RASL12, C1orf162, IFT43, RBMX2, DELE1, SP7, MYLK4, OR4D5, RNF182, TP53I11, HPSE, XDH, SYCP1, MYBL2,
UBE2B, TAOK3, NFXL1, FAABTP, ADRA2A, ATF7IP2, CCDC106, RBP1, KRT80, LRRC66, ATAD5, GPR143, TNS4, NIBAN2, MRPL33, DPEP1, CORO1A, CCL20, TTC9B, ADAMTSL1, FNDC3B, FBP1, FXN, SPATA19, CASS4,
MATN2, GGT6, MOCS3, PTN, TAAR2, MTMR2, ZNF322, PLCH2, LIMD2, GATB, DDN, COX7A1, SLC26A4, POLR3C, CCDC80, C1QA, SYNGR4, ZNF567, RNF220, CD37, A3GALT2, TUFT1, DUOXA2, PRDX4, CYP4F12,
MMP2, EEPD1, CDC40, TENM4, SF3B3, HEYL, PHYHIP, POU4F2, SH2D4A, LPAR4, ZNF282, ZNF14, AMDHD2, SULT1B1, RASAL3, NHEJ1, NUMB, FBXW9, TMEM247, ACE2, IDO2, KRT76, CLPSL2, KPLCE, SLC44A1,
RGS20, NCKAP1L, NMT2, FCMR, THRSP, ISG15, ERI2, TNNT1, ARID3A, RBPJL, CCDC8, MMRN1, CCDC159, FADD, CFAP70, SEPHS2, DUSP28, ARFRP1, TNFSF4, ACSS1, PTPRR, MYBPC3, FBXO6, DGKI, OR52J3,
GBP4, MINDY2, SMYD1, SLC30A2, RAB5IF, INSM2, PIGH, SIGLEC10, FOXR1, SLC13A4, CSRP2, TOR3A, PCDHGC3, FGF8, PXMP2, CDK19, RDH16, ZBTB24, SLC15A2, CXCR6, ATXN7L2, VNN1, THAP7, C19orf18, GXYLT1,
CYRIA, LIMA1, PKD1L3, SPTLC3, KCNK5, CIAO3, OPA1, PLA2G5, CACNB4, GATA4, C11orf86, TPK1, STRA6, MEF2A, SORCS2, PNKP, CDC42SE2, STAG1, PLPP4, CABCOCO1, RPL37, SYTL4, RLBP1, MIER2, ANKAR,
CTDNEP1, MOGAT1, ACBD7, HSF5, NRN1L, RPTN, OPTC, MYO5C, C16orf86, HOXC10, WDR19, CCL11, COMMD1, CLN6, GSTM5, CCDC166, ZNF22, CLBA1, CYB5D2, MRPS21, TAF5L, AK9, BRD2, SDHAF2, WDR76,
SPC24, LPIN3, FAIM, VCPIP1, ASB9, HIP1, PXDN, GFI1, APEX2, GRK1, PAPSS2, TSSK4, NLRX1, POGK, CEP95, KAT6A, ARPP19, SPATA2L, RNF126, OC90, RAI2, REEP6, EMCN, DDX50, CLDN8,
FRMD6, UBE2W, GLP2R, DHX34, LOC100505478, KCNK6, ALX1, IL17RA, COXFA4L3, SOWAHA, SPIN1, C2orf81, USP27X, PRKCG, THEM5, STAT4, TPX2, FHIP1A, NKAPL, CHRAC1, CCDC122, TMED7, DPP7, WDR62, CDHR1,
USP36, MICAL2, AUNIP, C9orf152, LYSMD1, BTBD9, IL21, RPP40, MIOX, SLCO4C1, IL25, PCDHGA6, NFIA, PI16, H2AC25, FKBP5, FAM20A, CFL1, JAZF1, NPR1, GRXCR1, SPTY2D1, KCTD21, POMK, CFAP276,
NHERF4, CHRM4, FAF2, PLPP6, GCGR, HHIPL1, CCR1, KLC3, UCK2, STON1, THBS2, PLXND1, PPP1R26, MS4A5, DNMBP, ESRP1, BAIAP2L1, C1orf198, OPLAH, AMDHD1, ZNF780B, FETUB, ZNF583, SLC16A7, B9D1,
PPP2R2C, STAT5A, GCC2, ALG10, LUM, ZP1, VASN, ACER3, SMCO2, MID1, GPR137C, PABPC1, CD151, AP3S1, SPTB, HDAC9, STN1, RNASE4, NR1D1, HOXA10, SLC17A5, ATG14, IFI44L, TM9SF3, PFN3,
DDX46, TMEM234, ECD, ATP6V0E2, CPLX4, TNS3, MAX, TUBAL3, TXLNB, CDC26, S100A14, TLCD3A, PXN, WDR43, NMI, CD40LG, SNTA1, ACER1, SPATA32, TMEM253, FBXL20, AEBP1, OR51A7, CCPG1, TEX2,
GPR22, IL2RA, FAM221A, CDX4, IL31RA, ILF2, GCM2, CLDN22, POU2AF2, TBC1D10A, INTS6L, SSC5D, POLR3D, SFTPD, RAB40B, BRME1, RFX2, YIPF4, NOC2L, NAPA, GPR12, MZT1, GTF2H1, IGF2BP3, TMEM88,
POLR2H, IGF2BP2, DDX27, GIT1, SLC35G6, DSC1, TEK, XPR1, CIB3, MAIP1, OR1B1, ALOX5AP, TNIK, CSTF2T, C2CD3, IFNB1, CEP76, GAS7, C1QTNF2, LCMT2, GYPC, CPXCR1

Set: periventricular stratum of m1B
